Organism: Canis lupus familiaris
Source: Gene Ontology annotations
Aspect: cellular component
Evidence codes: IBA biological aspect of ancestor; IEA electronic annotation

Genes annotated directly (5):
- A0A8I3SCM9: part of, IBA; IEA
- ROMO1 (reactive oxygen species modulator 1): part of, IBA; IEA
- TIMM21: part of, IEA; IBA
- TIMM23: part of, IEA; IBA
- TIMM50: part of, IBA; IEA

Genes annotated directly: part of, IEA (4):
- A0A8I3MH63
- LOC102152446 (coronin-7)
- TIMM17A
- TIMM44

Further genes annotated to more specific terms (4):
- GRPEL1 (GrpE like 1, mitochondrial)
- DNAJC15 (DnaJ heat shock protein family (Hsp40) member C15)
- A0A8I3P345
- DNAJC19 (DnaJ heat shock protein family (Hsp40) member C19)

GO term: TIM23 mitochondrial import inner membrane translocase complex
The protein transport machinery of the mitochondrial inner membrane that typically transports proteins that possess a matrix-targeting N-terminal presequence. The TIM23 complex contains three essential Tim proteins: Tim17 and Tim23 are thought to build a preprotein translocation channel while Tim44 interacts transiently with the matrix heat-shock protein Hsp70 to form an ATP-driven import motor.
Identifier: GO:0005744
Synonyms: mitochondrial inner membrane pre-sequence translocase complex; mitochondrial inner membrane presequence translocase complex; Tim23 complex
Parent terms: is a inner mitochondrial membrane protein complex
Child terms with annotated genes: PAM complex, Tim23 associated import motor (6)
